Gene list: ZZZ3 human tf ARCHS4 coexpression
Species: Homo sapiens
Database: Enrichr library ARCHS4 TFs Coexp
Set type: genes whose expression correlates most with the named gene across public RNA-seq samples
Resource: http://amp.pharm.mssm.edu/archs4

Genes (299):
TWF1, ZC3H11A, LIN7C, AGO1, TBC1D5, ARID2, LRRC58, TYW3, SUCO, GNG12, AHCTF1, CCNC, LRBA, CSE1L, ASH1L, SEMA3D, USP33, SCAF11, CTNNAL1, TDRD3, RSPRY1, HAUS6, DPH5, LARS1, SSR1,
SNTB2, GPHRA, SLC33A1, NUP155, CSMD3, CCDC14, ZNF121, QSER1, RP11-1070A24.1, TOR1AIP2, MRPL42, CTDSPL2, PAICSP4, CNOT9, GPBP1, RAB3GAP2, PRKAA2, PIK3R4, ZNF623, LAMA1, TMEM41B, PKN2, SKIC3, MRPS26, PHF3,
IBTK, AIFM1, VPS13A, SLC38A1, USP24, SMC5, RCAN3, RAB11FIP2, USP1, NDUFB5, BMPR1A, RBM26, CACUL1, RP11-849F2.7, PIK3C2A, WASHC4, PTCD3, RPAP3, ZNF451, RASAL2, RP11-12A20.4, PAQR3, HSBP1, DENND4C, ZFYVE16,
PTAR1, TPR, TRAPPC8, UBE2CP1, ABCB5, MTDH, ARFIP1, ZMYM1, SNRPGP14, TAOK1, HNRNPR, GOLGA2P2Y, RBFOX2, MINDY3, KIAA0408, SLF2, VMA21, PGM3, ZNF678, OCLN, FKTN, GPR143, PPIP5K2, ROCK2, UBR2,
RANBP17, SMG1, MAP3K4, RNF169, EPRS1, CEP350, SDAD1, CBR4, LRPPRC, ITGB1BP2, CTD-3105H18.14, CEP57, KRR1, MGA, RAD1, ZNF326, HELZ, UTP6, NUP205, AGO3, NVL, HLTF, WDR3, TBL1XR1, ZBED6,
RP11-182J1.14, GXYLT1, ZNF780A, HSPA9, DNTTIP2, SLC30A7, ANKRD36, ARHGAP12, PDE4D, BMS1, TIPRL, EMX1, TPTE2P6, LARP1B, VPS35, NBR2, RNF2, PSME4, TRMT61B, NAA15, AC025335.1, TMEM168, ZFX, APPL1, MTFR1,
SPDYA, MIB1, POLA1, DOCK7, TMEM9, RLIM, SRBD1, ENOX2, RP11-405A12.1, EIF4B, YIPF6, ZMYND11, LAMTOR5, ICE2, NAA25, BIRC6, BRWD1, C2orf69, TARS1, CASP8AP2, AP000769.1, MED19, LARP4, PHF6, SUDS3,
DAAM1, WDR36, NDUFAB1P1, PRELID3B, KCNC4, FUBP1, SHPRH, LARP4P, ARL17A, NCBP1, GFM1, MKLN1, SLC5A3, THADA, NSMCE3, EPM2A, IARS1, RGPD5, HEATR1, ZNF37A, ANKEF1, CENPI, CEP95, TNPO1, DHX15,
PXT1, CSNK1A1, ERBIN, ZNF160, AFG2A, ITGA6, SFT2D2, MYNN, LONP2, G3BP1, HYKK, SBNO1, GLUD2, LRRC37A5P, RP11-791G16.2, WDR43, SLMAP, VPS13C, BCLAF1, TMEM252, RO60, ACADM, CCT5, NT5DC3, N4BP2L2,
ZNF260, SP3, MPHOSPH9, ABCE1, PHIP, SNX29P2, XPO1, ARHGAP5, TOGARAM1, POLR1F, TASOR2, DMXL1, NUP160, H4C2, VPS41, ZNF761, PALS1, RRAGD, IPO5, ESCO1, RBAK, GOLGA4, CPS1, MATCAP2, TRPM1,
PPP4R2, RALGAPA1, POT1, KDM5B, UBR5, KL, RP11-382D8.3, RANBP2, EIF1P4, AP3B1, RP11-367O10.1, PRKDC, ZNF460, ACVR2B, MITF, RP11-167N4.4, NOL9, APPL2, LNPK, BLZF1, TULP4, BDP1, CHML, MSH6, SMAD2,
H3C2, MTAP, DNAJA2, ATL2, RIF1, TCEANC, KIAA0319, CCT2, ZNF709, TVP23B, ZNF550, UBXN7, PUS7L, UBE4A, PPP6R3, USP45, LCORL, DEPDC1, SANBR, CCDC138, USP34, THOC2, UBA6, RP11-460G11.2
